Relations of Homo sapiens ODAD4 in curated interaction databases, through Pathway Commons

ODAD4 interacts with CCDC85B (IntAct/BioGRID) [PMID 25416956]; CEP70 (IntAct/BioGRID) [PMID 25416956]; CFAP410 (IntAct/BioGRID) [PMID 28514442, 33961781]; COL10A1 (BioGRID) [PMID 33961781]; GNPAT (IntAct/BioGRID) [PMID 28514442, 33961781]; GOLGA2 (IntAct/BioGRID) [PMID 25416956]; HECTD3 (IntAct/BioGRID) [PMID 28514442]; HNF4A (BIND) [PMID 14988562]; HSPA9 (IntAct/BioGRID) [PMID 28514442, 33961781]; KRT40 (IntAct/BioGRID) [PMID 25416956]; LENG8 (IntAct/BioGRID) [PMID 28514442]; MDFI (IntAct/BioGRID) [PMID 21516116]; MEOX2 (IntAct/BioGRID) [PMID 25416956]; MKRN3 (IntAct/BioGRID) [PMID 25416956]; MYOG (IntAct/BioGRID) [PMID 25416956]; NCAPH2 (IntAct/BioGRID) [PMID 21516116]; NECAB2 (IntAct/BioGRID) [PMID 25416956]; NEK1 (IntAct/BioGRID) [PMID 28514442, 33961781]; SNAI1 (IntAct/BioGRID) [PMID 17353931]; TMEM214 (BioGRID) [PMID 33961781]; TTLL5 (IntAct/BioGRID) [PMID 28514442, 33961781]; YME1L1 (IntAct/BioGRID) [PMID 28514442, 33961781]; ZZEF1 (IntAct/BioGRID) [PMID 28514442, 33961781].
ODAD4 is in a complex with CLXN (IntAct) [PMID 14681455, 25192045, 35006274]; ODAD1 (IntAct) [PMID 14681455, 25192045, 35006274]; ODAD2 (IntAct) [PMID 14681455, 25192045, 35006274]; ODAD3 (IntAct) [PMID 14681455, 25192045, 35006274].